# Highly expressed in Fibroblast aortic adventitial

Organism: Rattus norvegicus
Source: miEAA, Cellular miRNAome Highly expressed mature

microRNAs (11):
- rno-let-7f-5p
- rno-miR-22-3p
- rno-miR-125b-5p
- rno-miR-143-3p
- rno-miR-27a-3p
- rno-miR-10a-5p
- rno-miR-100-5p
- rno-miR-127-3p
- rno-miR-181a-5p
- rno-let-7c-5p
- rno-miR-21-5p
